# response to laminar fluid shear stress

Organism: Gallus gallus
Source: Gene Ontology annotations
Aspect: biological process
Evidence codes: IEA electronic annotation

Any process that results in a change in state or activity of a cell or an organism (in terms of movement, secretion, enzyme production, gene expression, etc.) as a result of a laminar fluid shear stress stimulus. Laminar fluid flow is the force acting on an object in a system where the fluid is moving across a solid surface in parallel layers. As an example, laminar shear stress can be seen where blood flows against the luminal side of blood vessel walls.

Genes annotated directly (2):
- ABCA1 (ATP binding cassette subfamily A member 1): involved in, IEA
- SMAD6 (SMAD family member 6): involved in, IEA

Further genes annotated to more specific terms (3):
NFE2L2, A0A8V0YHD2, ASS1

Identifier: GO:0034616
Parent terms: is a response to fluid shear stress
Child terms with annotated genes: cellular response to laminar fluid shear stress (3)
